GO term: error-prone translesion synthesis
Species: Escherichia coli K-12
Database: Gene Ontology annotations
Description: The conversion of DNA-damage induced single-stranded gaps into large molecular weight DNA after replication by using a specialized DNA polymerase or replication complex to insert a defined nucleotide across the lesion. This process does not remove the replication-blocking lesions and causes an increase in the endogenous mutation level. For example, in E. coli, a low fidelity DNA polymerase, pol V, copies lesions that block replication fork progress. This produces mutations specifically targeted to DNA template damage sites, but it can also produce mutations at undamaged sites.
Identifier: GO:0042276
Synonyms: mutagenic PRR
Parent terms: is a translesion synthesis
Aspect: biological process
Evidence codes: IBA biological aspect of ancestor; IMP mutant phenotype

Genes annotated directly (3):
- umuC (DNA polymerase V catalytic protein): involved in, IBA
- dinB (DNA polymerase IV): involved in, IMP PMID:11080171; IMP PMID:21302943; IBA
- dnaN (beta sliding clamp): acts upstream of or within, IMP PMID:15752198
